Disease: myofibrillar myopathy 3
Species: Danio rerio
Database: Alliance of Genome Resources disease annotations
Description: A myofibrillar myopathy that has material basis in heterozygous mutation in the MYOT gene on chromosome 5q31.
Identifier: DOID:0080094
Synonyms: autosomal dominant limb-girdle muscular dystrophy type 1A; autosomal dominant spheroid body myopathy; LGMD1; LGMD 1A; LGMD1A; limb-girdle muscular dystrophy due to myotilin deficiency
Parent terms: is a myofibrillar myopathy; is a autosomal dominant limb-girdle muscular dystrophy
Evidence codes: IEA electronic annotation

Associated genes (1):
- myot (myotilin): implicated via orthology, IEA based on MYOT (Hsa), Myot (Mmu)
